Organism: Saccharomyces cerevisiae S288C
Source: Gene Ontology annotations
Aspect: biological process
Evidence codes: IMP mutant phenotype

Genes annotated directly (1):
- CDC28 (cyclin-dependent serine/threonine-protein kinase CDC28): involved in, IMP PMID:21549314

Further genes annotated to more specific terms (1):
RAD61

GO term: negative regulation of sister chromatid cohesion
Any process that stops, prevents, or reduces the frequency, rate or extent of sister chromatid cohesion.
Identifier: GO:0045875
Synonyms: down regulation of sister chromatid cohesion; down-regulation of sister chromatid cohesion; downregulation of sister chromatid cohesion
Parent terms: is a regulation of sister chromatid cohesion; is a negative regulation of cell cycle process; is a negative regulation of chromosome organization
Regulates: negatively regulates sister chromatid cohesion
Child terms with annotated genes: negative regulation of maintenance of sister chromatid cohesion (1)
